Mouse Motor Cortex-cluster-Opalin+ Oligodendrocyte 2
Mus musculus, Enrichr library Azimuth 2023

Set type: marker genes of a cell type
Resource: https://azimuth.hubmapconsortium.org/

Genes (9):
- C030029H02Rik (RIKEN cDNA C030029H02 gene)
- Il33 (interleukin 33)
- Mbp (myelin basic protein)
- Mobp (myelin-associated oligodendrocytic basic protein)
- Opalin (oligodendrocytic myelin paranodal and inner loop protein)
- Pakap (paralemmin A kinase anchor protein)
- Prr5l (proline rich 5 like)
- Ptgds (prostaglandin D2 synthase (brain))
- St18 (suppression of tumorigenicity 18)
